Set: neuron projection regeneration
Species: Danio rerio
Database: FishEnrichr library Phenotype GeneRIF Predicted zscore
Set type: genes predicted for the term from their co-expression with genes already linked to it

Genes (65):
- actn3a (actinin alpha 3a)
- ahctf1 (AT-hook containing transcription factor 1)
- atp1a2a (ATPase Na+/K+ transporting subunit alpha 2a)
- bhlhe22 (basic helix-loop-helix family, member e22)
- bmp15 (bone morphogenetic protein 15)
- buc (bucky ball)
- ca15b (carbonic anhydrase 15b)
- cacna1aa (calcium voltage-gated channel subunit alpha1 Aa)
- calb2b (calbindin 2b)
- caprin2 (caprin family member 2)
- cav3 (caveolin 3)
- chrnd (cholinergic receptor nicotinic delta subunit)
- cldnk (claudin k)
- dnmt1 (DNA methyltransferase 1)
- evx2 (even-skipped homeobox 2)
- fez1 (fasciculation and elongation protein zeta 1 (zygin I))
- fezf2 (FEZ family zinc finger 2)
- foxg1a (forkhead box G1a)
- gap43 (growth associated protein 43)
- glra1 (glycine receptor, alpha 1)
- gnb1a (G protein subunit beta 1a)
- hmx1 (H6 family homeobox 1)
- inaa (internexin neuronal intermediate filament protein, alpha a)
- insm1a (INSM transcriptional repressor 1a)
- irx4a (iroquois homeobox 4a)
- mab21l1 (mab-21-like 1)
- mid1ip1l (MID1 interacting protein 1, like)
- mt2 (metallothionein 2)
- mybpc2b (myosin binding protein Cb)
- myhz2 (myosin, heavy polypeptide 2, fast muscle specific)
- mylipa (myosin regulatory light chain interacting protein a)
- mylpfa (myosin light chain, phosphorylatable, fast skeletal muscle a)
- ngs (notochord granular surface)
- nme2b.2 (NME/NM23 nucleoside diphosphate kinase 2b, tandem duplicate 2)
- nr2f2 (nuclear receptor subfamily 2, group F, member 2)
- nus1 (NUS1 dehydrodolichyl diphosphate synthase subunit)
- nxph1 (neurexophilin 1)
- olig2 (oligodendrocyte lineage transcription factor 2)
- otpa (orthopedia homeobox a)
- otpb (orthopedia homeobox b)
- pax6b (paired box 6b)
- pdlim7 (PDZ and LIM domain 7)
- ppp1r14aa (protein phosphatase 1, regulatory (inhibitor) subunit 14Aa)
- prnpa (prion protein a (Kanno blood group))
- ptmaa (prothymosin alpha a)
- rapsn (receptor-associated protein of the synapse, 43kD)
- rln1 (relaxin 1)
- robo1 (roundabout, axon guidance receptor, homolog 1 (Drosophila))
- shox2 (shox homeobox 2)
- six3b (SIX homeobox 3b)
- six6b (SIX homeobox 6b)
- slc25a25a (solute carrier family 25 member 25a)
- slc6a5 (solute carrier family 6 member 5)
- smyd1a (SET and MYND domain containing 1a)
- sox19b (SRY-box transcription factor 19b)
- stac3 (SH3 and cysteine rich domain 3)
- styxl2 (serine/threonine/tyrosine interacting like 2)
- tmod4 (tropomodulin 4 (muscle))
- tnni2a.4 (troponin I type 2a (skeletal, fast), tandem duplicate 4)
- tnnt3a (troponin T type 3a (skeletal, fast))
- vdac2 (voltage-dependent anion channel 2)
- vim (vimentin)
- vsx1 (visual system homeobox 1 homolog, chx10-like)
- vsx2 (visual system homeobox 2)
- zp2.5 (zona pellucida glycoprotein 2, tandem duplicate 5)
